GO term: cholinergic synapse
Species: Bos taurus
Database: Gene Ontology annotations
Description: A synapse that uses acetylcholine as a neurotransmitter.
Identifier: GO:0098981
Parent terms: is a synapse
Aspect: cellular component
Evidence codes: IBA biological aspect of ancestor; IEA electronic annotation

Genes annotated directly (1):
- CHRNA7 (cholinergic receptor, nicotinic, alpha 7): is active in, IBA

Genes annotated directly: is active in, IEA (8):
CHRM1 CHRNA5 CHRNB4 DLGAP3 DLGAP4 GPR151 NEFL PLD1
